Organism: Homo sapiens
Source: Enrichr library Orphanet Augmented 2021
Set type: genes associated with a disease
Resource: http://www.orphadata.org/

Genes (107):
- CAMSAP2 (calmodulin regulated spectrin associated protein family member 2)
- MTSS2 (MTSS I-BAR domain containing 2)
- PTPRS (protein tyrosine phosphatase receptor type S)
- NAV2 (neuron navigator 2)
- DZIP1 (DAZ interacting zinc finger protein 1)
- NINL (ninein like)
- GOLGA2P7 (GOLGA2 pseudogene 7)
- DENND2B (DENN domain containing 2B)
- ANTXR1 (ANTXR cell adhesion molecule 1)
- MAP1B (microtubule associated protein 1B)
- ATP2A2 (ATPase sarcoplasmic/endoplasmic reticulum Ca2+ transporting 2)
- TP53BP1 (tumor protein p53 binding protein 1)
- MPRIP (myosin phosphatase Rho interacting protein)
- MAPKBP1 (mitogen-activated protein kinase binding protein 1)
- PLXNB1 (plexin B1)
- PRRC2B (proline rich coiled-coil 2B)
- ADGRB2 (adhesion G protein-coupled receptor B2)
- PCDHGB7 (protocadherin gamma subfamily B, 7)
- SUN1 (Sad1 and UNC84 domain containing 1)
- ABL1 (ABL proto-oncogene 1, non-receptor tyrosine kinase)
- ADAMTS9 (ADAM metallopeptidase with thrombospondin type 1 motif 9)
- SH3PXD2B (SH3 and PX domains 2B)
- LARP6 (La ribonucleoprotein 6, translational regulator)
- ARHGAP39 (Rho GTPase activating protein 39)
- HSPG2 (heparan sulfate proteoglycan 2)
- KIF7 (kinesin family member 7)
- PTPN21 (protein tyrosine phosphatase non-receptor type 21)
- NLGN2 (neuroligin 2)
- TUSC3 (tumor suppressor candidate 3)
- ADCY6 (adenylate cyclase 6)
- KIAA1549 (KIAA1549)
- CASKIN2 (CASK interacting protein 2)
- GTF2IRD1 (GTF2I repeat domain containing 1)
- WDR19 (WD repeat domain 19)
- STXBP1 (syntaxin binding protein 1)
- IFT172 (intraflagellar transport 172)
- CNOT12 (CCR4-NOT transcription complex subunit 12)
- PTPRG (protein tyrosine phosphatase receptor type G)
- KLHL29 (kelch like family member 29)
- PFN2 (profilin 2)
- HERC2 (HECT and RLD domain containing E3 ubiquitin protein ligase 2)
- CEP170B (centrosomal protein 170B)
- DLG5 (discs large MAGUK scaffold protein 5)
- HSPA12A (heat shock protein family A (Hsp70) member 12A)
- GPC1 (glypican 1)
- FAT1 (FAT atypical cadherin 1)
- MAST2 (microtubule associated serine/threonine kinase 2)
- MTCL1 (microtubule crosslinking factor 1)
- MICAL3 (microtubule associated monooxygenase, calponin and LIM domain containing 3)
- OBSL1 (obscurin like cytoskeletal adaptor 1)
- SEPTIN8 (septin 8)
- PCGF2 (polycomb group ring finger 2)
- SPTAN1 (spectrin alpha, non-erythrocytic 1)
- NPHP1 (nephrocystin 1)
- CLSTN1 (calsyntenin 1)
- NCKAP1 (NCK associated protein 1)
- DYNC2H1 (dynein cytoplasmic 2 heavy chain 1)
- SCARA3 (scavenger receptor class A member 3)
- MPDZ (multiple PDZ domain crumbs cell polarity complex component)
- EPB41L1 (erythrocyte membrane protein band 4.1 like 1)
- MYH10 (myosin heavy chain 10)
- EPN2 (epsin 2)
- TJP1 (tight junction protein 1)
- ARHGEF17 (Rho guanine nucleotide exchange factor 17)
- LRP4 (LDL receptor related protein 4)
- CSNK1E (casein kinase 1 epsilon)
- DYNC1H1 (dynein cytoplasmic 1 heavy chain 1)
- KIRREL1 (kirre like nephrin family adhesion molecule 1)
- AGAP1 (ArfGAP with GTPase domain, ankyrin repeat and PH domain 1)
- POMT2 (protein O-mannosyltransferase 2)
- ARHGAP23 (Rho GTPase activating protein 23)
- TEAD1 (TEA domain transcription factor 1)
- AGRN (agrin)
- FARP1 (FERM, ARH/RhoGEF and pleckstrin domain protein 1)
- CHST3 (carbohydrate sulfotransferase 3)
- TBC1D16 (TBC1 domain family member 16)
- ASAP3 (ArfGAP with SH3 domain, ankyrin repeat and PH domain 3)
- GPR161 (G protein-coupled receptor 161)
- PKD1 (polycystin 1, transient receptor potential channel interacting)
- NPHP4 (nephrocystin 4)
- PRPF40B (pre-mRNA processing factor 40B)
- PLXNA1 (plexin A1)
- ZFYVE9 (zinc finger FYVE-type containing 9)
- FKBP10 (FKBP prolyl isomerase 10)
- TANC1 (tetratricopeptide repeat, ankyrin repeat and coiled-coil containing 1)
- PLEKHG5 (pleckstrin homology and RhoGEF domain containing G5)
- DYNC1LI2 (dynein cytoplasmic 1 light intermediate chain 2)
- GLIS2 (GLIS family zinc finger 2)
- MEGF8 (multiple EGF like domains 8)
- PHLDB1 (pleckstrin homology like domain family B member 1)
- RBFOX2 (RNA binding fox-1 homolog 2)
- AMOTL2 (angiomotin like 2)
- ANKS6 (ankyrin repeat and sterile alpha motif domain containing 6)
- CDC42BPB (CDC42 binding protein kinase beta)
- MTCL2 (microtubule crosslinking factor 2)
- IFT140 (intraflagellar transport 140)
- FHOD3 (formin homology 2 domain containing 3)
- CSPG4P11 (chondroitin sulfate proteoglycan 4 pseudogene 11)
- LRP6 (LDL receptor related protein 6)
- DAB2IP (DAB2 interacting protein)
- MID1 (midline 1)
- MAP4 (microtubule associated protein 4)
- MAPK8IP1 (mitogen-activated protein kinase 8 interacting protein 1)
- ENAH (ENAH actin regulator)
- LAMB1 (laminin subunit beta 1)
- PTPRU (protein tyrosine phosphatase receptor type U)
- MAGI1 (membrane associated guanylate kinase, WW and PDZ domain containing 1)

Gene list: Juvenile nephronophthisis ORPHA:93592
